Organism: Homo sapiens
Source: Harmonizome dataset ENCODE Transcription Factor Binding Site Profiles
Set type: transcription factor binding site profile
Association: gene-transcription factor binding site profile associations by binding of transcription factor near transcription start site of gene in cell line
Measurement: transcription factor DNA-binding by ChIP-seq

Genes (166):
ESRG, MIR4429, SGMS2, E2F7, LEFTY1, AGPAT4-IT1, TLE1, HESX1, MIR302B, LRRTM3, MRPL44, FBXO40, NEUROG1, TJP2, PDHA2, GDF3, C1R, DUSP12, ETV5, H2BC6, MIR885, CIROZ, NRARP, KDM2B, PCSK1,
H1-2, ALOXE3, CCDC85A, GADD45G, SLC25A18, LAMP1, ZNF589, DHX8, DNAJB5, NANOG, ARID2, MIR92B, NR6A1, PLEKHG2, GRWD1, PDCL, ARHGAP42, ITSN1, ANP32B, IER5L, ZFP36L1, PLAC8, POLR2A, C6orf52, HOXB1,
TBL1X, GRID2, RIF1, LOC100131496, HPS4, ZNF536, MIR301B, SCN1A, NOTCH1, MIR367, NFE2L3, ZNF436, MIR4708, LOC652276, SMARCAD1, MIR302A, HORMAD2, MIR663A, FCHO1, LOC100288748, HNF1A-AS1, CDX1, MIR9-2, MIR4674, ZBTB4,
SNRPN, MYNN, DAGLB, TRIM24, PIPOX, SRRD, PAK1IP1, PTPN2, LCORL, GABRA5, MIR3190, POGZ, STOX2, USP15, OBI1, MIR3648-1, DPPA4, INO80C, MIR302D, APOBEC3D, WDR74, DBIL5P2, ALDH1A2, GIMAP5, LINC00273,
TNFRSF11A, POU6F1, OLAH, BRINP2, SFRP2, TGIF2, CD200, REST, CHFR, MIR21, CA2, ZNF343, LINGO1, MIR4521, MIR130B, DHRS3, MRPL48, ATF7IP, CRYZL1, GRM2, NFAT5, LRRC4C, CCDC63, FGFR2, MIR4792,
QSER1, NCOR2, NDUFS7, MIR302C, SET, NADK, CAPS2, ELL, CACNA2D1, AKIRIN1, RBM17, STAT3, MIR3191, TRIM38, PPP1R15B, FSBP, NOXRED1, LGALS12, ARSJ, TCF7L1, MIR3687-1, CNR2, CNOT12, SHF, KPNA2,
MACROH2A1, MIR1538, SNX16, PXDN, ZNF428, C1orf210, USP44, TUT1, CBY1, SCNN1A, IL22RA2, ESRP1, PPP2R3A, FAT1, SRRM4, NCAM2

Gene set: POU5F1_H1-hESC_hg19_1
